microRNA set: IKK complex recruitment mediated by RIP1
Species: Homo sapiens
Database: miEAA, miRPathDB Reactome mature

microRNAs (17):
hsa-miR-130a-3p, hsa-miR-130b-3p, hsa-miR-146b-5p, hsa-miR-200b-3p, hsa-miR-2054, hsa-miR-2114-5p, hsa-miR-301a-3p, hsa-miR-301b-3p, hsa-miR-3666, hsa-miR-4274, hsa-miR-4295, hsa-miR-454-3p, hsa-miR-488-3p, hsa-miR-653-5p, hsa-miR-6716-5p, hsa-miR-6730-5p, hsa-miR-6760-5p
